# C-terminal protein methylation (GO:0006481)

Organism: Drosophila melanogaster
Source: FlyEnrichr library GO Biological Process GeneRIF
Set type: genes linked to the term through PubMed papers that mention both

Genes (18):
Art1 caz Cdk9 csul E(z) esc Icmt Kdm5 l(3)mbt mip130 Myb N Pc Pcmt Rab7 Rab8 Strica Tudor-SN
